LSM1
Saccharomyces cerevisiae, Enrichr library PPI Hub Proteins

Set type: proteins that physically interact with the named protein or belong to its complex
Resource: http://amp.pharm.mssm.edu/X2K

Genes (154):
AAR2, ABF2, ADH3, AIM26, ARF3, ASF2, ATG12, ATG5, AVO1, BCL6, BDP1, CAF120, CCT3, CIS3, CLB2, CLB3, CLIC1, COX7, COX8, CST6, DBF20, DCP2, DDI1, DHH1, DIA4,
DIN7, DKFZP564J0123, DLS1, DMA1, DOT6, DSE4, ECI1, ECM13, ECM32, ELP3, ERG25, EXO84, EXOSC6, EXOSC8, FAM136A, FAU1, FLJ14668, FLJ20254, FMT1, GAT2, GDH1, GET2, GPT2, GRHPR, GSP2,
GTT1, HDA3, HIL, HIS2, HSP90AA1, HSPCA, HYR1, IPI3, ITC1, KIN3, KRS1, LAC1, LSM1, LSM2, LSM3, LSM4, LSM5, LSM6, LSM7, MATALPHA2, MDM31, MEC3, MER1, MLH2, MND1,
MND2, MNN11, MOB1, MSD1, MSH3, MSR1, MST28, MTM1, MUK1, N4BP1, NAM7, NARS, NCA3, NCR1, NDUFAF3, NFI1, NMD2, NOP6, NUT2, PAT1, PCH2, PEP5, PEX15, PIR1, POL5,
PPH21, PPH22, PRM3, PRM4, PROSBETA5, PSMB5, PSMB8, PTPRC, QCR6, RAD10, RFT1, RME1, RPO41, RPS8A, RPT6, RRP1B, RRP9, RSC58, SAC6, SAP185, SBE2, SDC25, SGF29, SHE4, SIC1,
SIR1, SMM1, SMN1, SNT1, SPC98, SPO21, SPT23, SSA1, SSA2, SSB1, SSE1, SWT21, TAF14, TAF4, TAF6, TAF7, TAF8, TIM13, TMEM214, TOM1, TPC1, TRS20, TSC11, UXT, VPS30,
VPS73, XRN1, YDC1, YGK3
